# CFM-2

Organism: Homo sapiens
Source: Probes & Drugs

Targets (5):
- CYP1A2 (cytochrome P450 family 1 subfamily A member 2): biochemical pActivity 4.4
- CYP2C19 (cytochrome P450 family 2 subfamily C member 19): biochemical pActivity 4.8
- CYP2C9 (cytochrome P450 family 2 subfamily C member 9): biochemical pActivity 4.4
- CYP3A4 (cytochrome P450 family 3 subfamily A member 4): biochemical pActivity 4.9
- MAPK1 (mitogen-activated protein kinase 1): biochemical pActivity 4.6
